Organism: Homo sapiens
Source: ChIP-Atlas target genes
Method: ChIP-seq peaks within 1 kb of the transcription start site, averaged over public experiments; at most 1,000 genes are listed

Genes ranked by mean peak score (1000):
MTRNR2L2, MTRNR2L8, WDR74, NFE2, MARCHF2, RGPD2, RGPD1, IL1R1, TFR2, NCOA7, RIPOR3, POLR3E, H4C8, ST6GAL1, NDUFS7, DNAJB2, ZNF839, MOB1B, C3orf86P, BLVRB, RAB11A, GYPB, BNIP3L, KNL1, SACM1L,
MAP1LC3B2, ILF2, GYPE, LYL1, GP1BB, PRMT5, LUC7L2, DCT, ZSCAN31, SLFN14, NBEAL2, SDE2, POLG, FBXO31, METTL26, FMC1-LUC7L2, SACK1A, TIA1, PRR5, ELF1, BCAR3, FMC1, HSPA6, C21orf58, MAN2A2,
LTA4H, VWA7, CFAP418, PPOX, GYPA, GCSAML, DPP9, HMBS, S100A2, WBP4, TAL1, H1-2, SLC14A1, ATP2C1, H4C3, SIRT4, TMBIM1, ART4, CMIP, MTRNR2L9, ODAD1, H4C12, HK1, GSTA4, TMCC2,
ID1, HLTF, NFE2L2, RFX1, DMTN, HERC1, OR52A1, P2RX1, SPN, C12orf57, PPP6R3, IFI44L, POLDIP3, ERMAP, ANK1, PPEF1, MST1, VILL, CAT, ATF6, MLC1, TNFRSF19, MEF2C, SLC26A11, SGSH,
SPTB, UBASH3A, TMED2, SPINK4, ELMO1, KEL, EEF1A1, MBNL1, ANPEP, YWHAH-AS1, PLAAT5, H4C11, TRIM10, CD36, PPCDC, RGS18, SHF, TXNRD2, ZNF451, TMCC1, KIAA1586, ATG4D, GSE1, CASS4, PLEKHG2,
TBL1X, TMEM259, ABCB6, STOM, SPI1, ALOXE3, HDAC6, HEMGN, S100Z, DBP, CFLAR, UROD, TIMM10, CAB39, FKBP8, GSTO1, CPQ, PNRC1, RNF149, CPXM1, USP6NL, ICAM1, ASIC4, LAPTM5, SLC39A3,
POLR3B, ANG, PAFAH2, TMEM86B, CHPT1, UBE2L3, B4GAT1, TCP11L2, SPECC1, RPS6KA1, LGALS12, PCIF1, H6PD, F2RL3, EPB42, DHRS9, SLC25A37, CNKSR3, HMGN4, ITGA4, OBSL1, INHA, FDXACB1, CFAP68, GFOD1,
NPAT, ATM, STAT6, KLF1, NOS3, ICAM2, MRM1, IQSEC3, RAB3IL1, SYNGR1, HHEX, RPS29, PI16, RAB37, CD59, AOAH, TREM1, H1-3, TTI2, RNASE4, CLIP2, H4C15, H4C14, MYLK4, ATP2B4,
TBCD, CCDC107, MRTFA, HEXIM1, MTRNR2L10, CLDN14, CHMP6, LASP1, BTG2, DENND2D, MS4A3, DDIT4, DOK3, ID3, TMEM9, OSBP2, NDFIP1, UBC, TMC6, FCER2, BTNL10P, MYO18A, TMEM250, CBFA2T3, H1-4,
MTF2, ALOX5AP, TMPPE, GLB1, ELOVL1, BPI, PKDCC, BHLHE40, GRAP2, PRDM11, LMNA, SMARCC2, P2RX6, BAZ2A, H4C5, MRPS18B, CAMP, RFPL2, ICE1, TESMIN, KCNE1, IL40, IL1RN, HSPB1, NME1-NME2,
NME1, PLVAP, ATR, HNMT, OSM, TMCC3, NIBAN2, ARHGEF18, PNMT, ZNF652, RHOT1, USP15, H4C4, TM6SF1, IFT38, YJU2, TBX19, CYP4F3, MAPKAPK3, NIBAN3, NPAS4, SF3A3, ABCC5, SPMIP8, PRPSAP1,
TSC22D4, PPARD, PITHD1, VTA1, NMBR, MYNN, TEF, CALR, GATA1, GBA1, CLDN12, H2BC5, RAB11FIP1, CHCHD2, RUSF1, PSMD9, HPD, NFKBIA, ATP5MC2, MED16, ATP2A3, TAGLN2, H4C2, MAD1L1, CARHSP1,
RAB27B, NUF2, RASSF5, LOC388282, GPHRA, NKIRAS1, SEC62, PRDX1, ZNF385A, IQGAP2, S100A9, SEC22C, SCNM1, LYSMD1, TRIM13, PTX3, GPR141, PEAK3, TMEM87B, RILP, ADARB1, ANKRD61, PIGV, MYO1G, RHCE,
FLOT1, SEC14L4, SLC1A5, STK40, MORC3, SGK1, ITGA2B, SDSL, SLC25A45, APOBEC3D, ZC3H10, FBXO24, MVB12A, DNAJB4, DEF6, FIGNL2, GRHL3, MDM4, CRKL, ACP5, H3-3B, CCL3, POLR2J3, LST1, IL6R,
TTL, AIRIM, CCM2, FOXO3, LRCH4, AQP3, DDX41, ASGR2, RHBDD1, HSP90AB1, ARHGAP25, CTTN, SSBP2, HNRNPA2B1, CBX3, SEPTIN9, PGLS, USP3, H2BC8, H2AC8, APOBEC3F, LIMS1, KRTAP16-1, KDM1A, ANKRD13D,
MAZ, VSTM5, PMVK, APBB1IP, KRT77, P2RY8, SHISA7, RUNX1T1, ABCG2, TNPO1, P2RY14, PARP2, KCNRG, PTMS, RFFL, PPP1R16B, GTF2H2C_2, CEBPE, MPG, SIGLEC6, SOCS2, PLEK, GSN, RAB5IF, ERLIN2,
CCR7, ZBTB4, STEAP3, POLR2A, CALM2, CISH, TRPM2, ABCG1, ATXN7, TRAF3IP3, TRABD, GPHRB, GTF2H2, TMEM248, MED23, H2AZ2, DOCK8, TRAPPC5, TSPAN32, PRXL2B, C11orf21, GTF2H2C, TXNIP, CCDC43, FGR,
EVPLL, CPOX, RPL3, REPIN1, SS18L2, SPNS3, IGFBP7, COA6, ZNF76, RPTOR, KMT5A, SLA, SAMD4A, RPGR, ENTPD1, PKHD1L1, ILKAP, NUP107, CHD1L, TSPO2, TMEM242, ST3GAL6, SLC30A6, GNAI2, SLC38A8,
NUP214, TANK, MILR1, TACC1, IL18RAP, RBBP5, RAE1, H2BC11, H2AC11, STX16, NINJ2, RFX8, CASC3, SMG6, NFATC4, SRSF3, IFI16, COXFA4, NCF2, TREML2, MEMO1, GET4, TOP3B, PARVG, APEH,
LGALS2, PTGS1, CCRL2, CACNA2D4, PPARG, MDC1, VIM, CENPS-CORT, CENPS, UBXN6, DIAPH1, DCLRE1B, AP4B1, APOBEC3G, PRKAB2, TRIP4, GPR146, TSFM, TNFAIP8, IRF9, LY6E, SACK1F, NADK, GUK1, DENND4B,
RGS1, SLC2A14, MCTP1, RCC1, ORAI3, CSRNP1, EML1, HHIP, CCNL1, SNRPE, ABT1, C2orf66, RABEP2, TNNI2, BST2, CCDC149, LTB4R, DHX9, BTG1, PLCB2, MAD2L1BP, HERC5, TRIM14, TDRKH, FITM2,
GHRL, SEC14L1, PTK2, SYK, CAPN1, STAT1, HSD17B11, NSFL1C, XKR7, H3C2, GPR137, PER3, LRRC37A3, RPL10A, TRA2B, FMNL3, S100A12, DHX8, RBM45, PNN, IL9R, RHAG, RXRA, FKBP5, LPXN,
SLC39A8, H2AC21, TMEM18, MAST4, RPL5, FTH1, PARL, TRIB1, GPR68, TMEM64, ADGRE2, EIF1, UBB, UBL7, RPL38, APRG1, RELL1, EXPH5, NEMF, KRTCAP3, RPS7, ARHGAP30, STOML1, MYL12A, ACOT7,
ABCA13, C1RL, ARHGAP22, MUC1, GP6, FIS1, PTPN12, BRD2, RNASE2, GSTCD, CA1, TIPE1, H2AC15, ADAMTS3, PER2, KANSL3, GAL3ST4, SLC39A4, IPO4, IKZF1, CD1A, AHSP, H2BC12, H2AC12, ATP6V0E1,
SLC11A2, PARVB, FAM162B, SIGLECL1, CLCN3, NFATC2, AXL, TSPOAP1, SIRPB2, RGPD8, RGPD5, R3HDM2, MGAT1, ARRB1, ACBD4, PLSCR2, B2M, SYNRG, RHD, PIP4P2, SYCN, FAM178B, RFT1, FYB1, PWWP2A,
RGPD6, NR1D2, RSRP1, TBPL1, H4C16, SYF2, RELT, FLVCR2, CYP1B1, CELA2A, FANCL, C20orf203, TSPAN14, CPVL, FTL, G6PC3, LATS1, AHCYL1, FAM227B, DTWD1, CNEP1R1, ADD1, SFRP5, HEPH, H2BC21,
H2AC20, UCHL5, RO60, SLC7A11, TBC1D19, PRAME, EIF4A1, GORASP2, NOL11, HELZ2, RBIS, BNIP1, MGAT4B, SNCA, HTRA2, CD244, AQP8, ALDH3B1, MTRNR2L6, NCOA4, SIK2, PRSS57, SOAT1, TRIM33, SCN9A,
CIC, THBS3, STYK1, EXOC3L4, SRSF7, HNRNPD, SLC22A23, STON2, PIK3CA, IL4I1, RNF220, PEX3, SNX17, EIF2B4, TCAF2, SIRPB1, HNRNPH1, TOB2, DYNLT4, MRPL34, BTBD19, KCNMB3, CASP8, ST8SIA1, DRG2,
USP9X, IKBKG, LRRC59, SSBP1, C5orf34, MTMR10, FURIN, LILRA2, RPL37, SLC35A5, ATG3, SNAPC3, TNFSF4, HMGB1, AMPD3, TUBA1B, TLR1, FAM20B, HNRNPA3, PASD1, TMEM63C, ZNF165, TCF7L2, MOB4, CMTM6,
TLE2, SLC25A21, MYLIP, GFI1B, FOXP1, TMC8, RALGDS, NBN, LBR, DR1, DAAM1, NDUFAF5, INTS5, INTS12, ESF1, RPS6, CYRIB, SH3TC1, ZNF787, ZNF341, ST7, OR1F1, GTF3C3, STAG1, SP7,
OR2AT4, UBXN10, PLA2G2C, NR1H3, SOCS3, ANXA2R, DGKZ, PCCB, H2AC19, H2AC18, ZBTB37, SDF2L1, AMOTL1, CST7, AGTRAP, SH2B3, RASGRP4, MRPL38, UNC13D, NFX1, ZNF530, RASGRF1, THRAP3, H2BC4, H2AC6,
RMI1, MDM2, HSD3B7, HNRNPK, METTL5, ITGAL, TIPE2, SLC36A1, CTNNB1, RASSF1, MRPS23, HAL, MICAL1, ANKRD36B, ABCF3, APOBR, SLC67A1, ZNF516, DSTYK, CCDC88A, METAP1, CXCL8, MRPL40, HIRA, TRIM6-TRIM34,
TRIM6, GBE1, DUSP21, USPL1, ITGAM, SAR1B, KAZALD1, PLD3, ANKRD36, MRPL39, CATSPERG, RHEX, PTPN22, APOBEC3C, RUNX1, ADAT2, LAX1, CDC73, EVL, RAP1GAP2, MTIF2, MRO, SPHK1, H2BC17, H2AC17,
ARID5A, RABGAP1L, INO80C, TM7SF3, TRAPPC3, COX16, SERPINB8, PGK1, METTL9, PPT2, CD55, GTPBP2, RASSF2, NUDT7, GPN3, FAM216A, HNRNPUL1, ARHGEF1, RAD23B, NUP62, ATF5, RPS12, RPL23, SNX16, PPP6R1,
RAD52, ZCCHC4, RALB, RNF43, RASSF4, LACC1, HINT3, CCDC122, SLC22A16, UTP25, CREM, XTBD1, SNX27, NLRP3, ERCC1, SLC60A2, KCNH2, TICAM2, RAB8A, TAX1BP3, CD8A, XYLB, TRPM1, HMGA1, EHBP1L1,
FCGR1A, TMPRSS11F, CBLL1, RNF11, SKAP2, RSU1, H4C9, KAT6A, TNFRSF21, COPS8, ARL8B, TSPAN18, CGRRF1, TTC32, MYBPHL, TCHP, DGAT2, ADAP1, UBE2Q1, ACP2, TGM6, OPA1, UNK, VPS29, RAD9B,
ZBTB45, ELK4, ABCB4, SPNS1, PPIB, RRM2B, NFKBIZ, FRA10AC1, B9D1, FOXJ3, SECISBP2L, CLPB, NCF4, AP4E1, CCDC124, MCMBP, MYO1C, CACYBP, NBPF1, SPTA1, CD33, USP4, WASHC2C, TCF12, NOL4L,
STAT3, CCNC, STK17A, ACVR1, ING5, PRICKLE4, HBP1, EXOG, ERLEC1, ASB3, GPRC5B, C11orf24, NDUFS3, KBTBD4, JUN, GLUL, CAPRIN1, FNTA, RHOT2, MT2A, MLF2, DHX16, SIRT7, PTPRA, IDH1,
CFAP52, PIK3R1, MARCHF7, FNBP1L, POLE3, C9orf43, RPS3A, WNT2B, IL2RB, TTC31, LARP1, CCDC142, EIF4G2, KAT5, SLC39A13, NHLRC1, B3GNT2, MRGPRE, SUDS3, SFPQ, COIL, NCBP3, EEF2K, LRMDA, PSMD3,
ISG20, MRPS18C, HELQ, RFC2, RAB44, GTF2B, NR3C1, MATR3, ENKUR, C6orf89, MLKL, LSM11, SCAF11, CPNE5, H3C15, H3C14, OXER1, FAM53C, CDC25C, PIK3CG, MCC, SLC25A51, HMX3, TPT1, TGIF1

Factor: SMAD1 (SMAD family member 1)
